Organism: Homo sapiens
Source: Probes & Drugs

Targets (4):
- AKR1C1 (aldo-keto reductase family 1 member C1): biochemical pActivity 6.85
- AKR1C2 (aldo-keto reductase family 1 member C2): biochemical pActivity 7.09
- AKR1C3 (aldo-keto reductase family 1 member C3): biochemical pActivity 4.64
- AKR1C4 (aldo-keto reductase family 1 member C4): biochemical pActivity 4.34

Compound: PD119847
